Organism: Homo sapiens
Source: Harmonizome dataset Reactome Pathways
Set type: pathway
Association: protein-pathway associations from curated pathways
Measurement: association by literature curation

Genes (10):
COPB2, COPE, COPA, ARF1, GBF1, COPB1, ARFGAP1, COPZ1, ARCN1, COPG1

Gene set: Golgi to ER Retrograde Transport
